Organism: Homo sapiens
Source: TFLink, small-scale evidence

Targets (25):
- APLF (aprataxin and PNKP like factor): inferred by curator [TRRUST]; PMID 29087512, 18077224
- BAX (BCL2 associated X, apoptosis regulator): inferred by curator [TRRUST]; PMID 16214353, 29087512
- BCL2 (BCL2 apoptosis regulator): inferred by curator [TRRUST]; PMID 16214353, 29087512
- CDKN1A (cyclin dependent kinase inhibitor 1A): inferred by curator [TRRUST]; PMID 12420214, 29087512
- CFLAR (CASP8 and FADD like apoptosis regulator): inferred by curator [TRRUST]; PMID 29087512, 20876284, 19351839
- DAND5 (DAN domain BMP antagonist family member 5): inferred by curator [TRRUST]; PMID 12926986, 29087512, 11466608
- DUSP1 (dual specificity phosphatase 1): inferred by curator [TRRUST]; PMID 17178844, 29087512
- FAS (Fas cell surface death receptor): inferred by curator [TRRUST]; PMID 29087512, 19502594
- FASN (fatty acid synthase): inferred by curator [TRRUST]; PMID 29087512, 19502594
- FOXM1 (forkhead box M1): inferred by curator [TRRUST]; PMID 29087512, 21518729
- GADD45A (growth arrest and DNA damage inducible alpha): inferred by curator [TRRUST]; PMID 20164679, 29087512
- IGF1R (insulin like growth factor 1 receptor): inferred by curator [TRRUST]; PMID 29087512, 11172010
- KLRK1 (killer cell lectin like receptor K1): inferred by curator [TRRUST]; PMID 29087512, 19767562
- MCL1 (MCL1 apoptosis regulator, BCL2 family member): inferred by curator [TRRUST]; PMID 20164679, 29087512
- MTF1 (metal regulatory transcription factor 1): inferred by curator [TRRUST]; PMID 29087512, 12926986
- MYT1 (myelin transcription factor 1): inferred by curator [TRRUST]; PMID 29087512, 12926986
- PBK (PDZ binding kinase): inferred by curator [TRRUST]; PMID 29087512, 15220931
- PCNA (proliferating cell nuclear antigen): inferred by curator [TRRUST]; PMID 29087512, 22362778
- PMAIP1 (phorbol-12-myristate-13-acetate-induced protein 1): inferred by curator [TRRUST]; PMID 29087512, 20368352
- PVR (PVR cell adhesion molecule): inferred by curator [TRRUST]; PMID 29087512, 21406724
- SLC2A1 (solute carrier family 2 member 1): inferred by curator [TRRUST]; PMID 29087512, 20676049
- SP1 (Sp1 transcription factor): inferred by curator [TRRUST]; PMID 12926986, 29087512, 11466608
- TERF1 (telomeric repeat binding factor 1): inferred by curator [TRRUST]; PMID 29087512, 17694070
- TNFRSF10B (TNF receptor superfamily member 10b): inferred by curator [TRRUST]; PMID 29087512, 19351839
- VEGFA (vascular endothelial growth factor A): inferred by curator [TRRUST]; PMID 29087512, 20676049

Transcription factor: ATM (ATM serine/threonine kinase)
